Organism: Saccharomyces cerevisiae
Source: YeastEnrichr library GO Biological Process 2018
Set type: genes annotated to a Gene Ontology biological process

Genes (27):
AFT2 AHP1 AIM25 ASK10 ATX1 CCP1 DOT5 ECM5 GRE3 HCM1 HSP31 LOT6 LTV1 MCR1 PRX1 RCK2 SIT4 TIM18 TMA19 TOR1 TPS1 TRX3 UGA2 YAR1 YBP1
YBP2 YLR225C

Gene set: MEK1
